Cell Junction Disassembly (GO:0150146)
Homo sapiens, Enrichr library GO Biological Process 2026

Set type: genes annotated to a Gene Ontology biological process
Resource: http://www.geneontology.org/

Genes (9):
XKR8, CX3CR1, CX3CL1, CASP3, C1QA, C1QB, C1QC, ADGRG1, DKK1
